Gene set: Premenstrual Syndrome
Species: Homo sapiens
Database: Harmonizome dataset DisGeNET Gene-Disease Associations
Link: https://www.disgenet.org/browser/0/1/0/C0033046
Set type: disease
Association: gene-disease associations curated from genetic association studies
Measurement: genetic association by data aggregation from genome-wide association and other genetic association studies

Genes (21):
- CETN1 (centrin 1)
- CRP (C-reactive protein)
- CSF2 (colony stimulating factor 2)
- CXCL8 (C-X-C motif chemokine ligand 8)
- DPYSL2 (dihydropyrimidinase like 2)
- GRM5 (glutamate metabotropic receptor 5)
- HP (haptoglobin)
- HTR2A (5-hydroxytryptamine receptor 2A)
- IGF1 (insulin like growth factor 1)
- IL10 (interleukin 10)
- IL1RAP (interleukin 1 receptor accessory protein)
- IL6 (interleukin 6)
- LAMC2 (laminin subunit gamma 2)
- LEP (leptin)
- MCL1 (MCL1 apoptosis regulator, BCL2 family member)
- PNPLA3 (patatin like domain 3, 1-acylglycerol-3-phosphate O-acyltransferase)
- PRB1 (proline rich protein BstNI subfamily 1)
- PSD (pleckstrin and Sec7 domain containing)
- SDF4 (stromal cell derived factor 4)
- SHANK3 (SH3 and multiple ankyrin repeat domains 3)
- TNF (tumor necrosis factor)
